# UMP salvage

Organism: Pseudomonas aeruginosa PAO1
Source: Gene Ontology annotations
Aspect: biological process
Evidence codes: IEA electronic annotation

Any process which produces UMP, uridine monophosphate, from derivatives of it (e.g. cytidine, uridine, cytosine) without de novo synthesis.

Genes annotated directly (1):
- upp (uracil phosphoribosyltransferase): involved in, IEA

Identifier: GO:0044206
Synonyms: UMP biosynthesis via nucleoside salvage pathway; UMP biosynthetic process via nucleoside salvage pathway
Parent terms: is a UMP biosynthetic process; is a pyrimidine ribonucleotide salvage
